Relations of Homo sapiens CRABP1 in curated interaction databases, through Pathway Commons

CRABP1 interacts with CDK2 (BioGRID) [PMID 21319273]; CETN1 (IntAct/BioGRID) [PMID 28514442, 33961781]; CFTR (IntAct) [PMID 35156780]; MPP3 (IntAct/HPRD) [PMID 16169070]; NHERF1 (IntAct/BioGRID) [PMID 32296183]; PRNP (IntAct/BioGRID) [PMID 29791485]; TH (IntAct/BioGRID) [PMID 32296183]; TRA2A (IntAct/BioGRID) [PMID 21900206]; TSPO (IntAct/BioGRID) [PMID 28514442, 33961781].